Organism: Saccharomyces cerevisiae S288C
Source: Gene Ontology annotations
Aspect: molecular function
Evidence codes: IBA biological aspect of ancestor; IDA direct assay; IEA electronic annotation; IMP mutant phenotype; RCA reviewed computational analysis

Genes annotated directly (2):
- DPH6: enables, IDA PMID:23169644; IMP PMID:23169644; IEA; IBA
- RRT2 (diphthamide synthase): enables, RCA (part of protein histidyl modification to diphthamide; occurs in cytosol; has input diphthine; has input ammonium; has input ATP(4-))

GO term: diphthine-ammonia ligase activity
Catalysis of the reaction: ATP + diphthine + NH4 = ADP + diphthamide + H+ + phosphate.
Identifier: GO:0017178
Parent terms: is a acid-ammonia (or amide) ligase activity
